UDP-N-acetylglucosamine 4-epimerase activity
Rattus norvegicus, Gene Ontology annotations

Catalysis of the reaction: UDP-N-acetyl-D-glucosamine = UDP-N-acetyl-D-galactosamine.

Identifier: GO:0003974
Parent terms: is a racemase and epimerase activity, acting on carbohydrates and derivatives
Aspect: molecular function
Evidence codes: IEA electronic annotation

Genes annotated directly (1):
- Gale (UDP-galactose-4-epimerase): enables, IEA
